Organism: Saccharomyces cerevisiae S288C
Source: Gene Ontology annotations
Aspect: biological process
Evidence codes: IGI genetic interaction; IMP mutant phenotype

Genes annotated directly (3):
- GLR1 (glutathione-disulfide reductase GLR1): involved in, IGI with GRX1 PMID:20074363
- GRX1 (dithiol glutaredoxin GRX1): involved in, IGI with GLR1 PMID:20074363
- GTT1 (bifunctional glutathione transferase/peroxidase): involved in, IMP (has input YVC1) PMID:27708136

GO term: protein glutathionylation
The protein modification process in which a glutathione molecule is added to a protein amino acid through a disulfide linkage.
Identifier: GO:0010731
Synonyms: protein amino acid glutathionylation
Parent terms: is a protein modification process
